Organism: Rattus norvegicus
Source: miEAA, miRWalk GO mature

microRNAs (20):
rno-let-7d-5p, rno-miR-124-3p, rno-miR-133a-3p, rno-miR-133b-3p, rno-miR-134-5p, rno-miR-214-3p, rno-miR-218a-5p, rno-miR-223-3p, rno-miR-290, rno-miR-30c-5p, rno-miR-320-3p, rno-miR-322-5p, rno-miR-331-3p, rno-miR-34a-5p, rno-miR-376b-5p, rno-miR-382-5p, rno-miR-409a-3p, rno-miR-494-3p, rno-miR-99a-5p, rno-miR-9a-5p

microRNA set: GO0005576 extracellular region
